microRNA set: MRPL39
Species: Homo sapiens
Database: miEAA, miRTarBase mature

microRNAs (1):
hsa-miR-92b-3p
